Phenotype: Bilateral cleft palate
Species: Homo sapiens
Database: Human Phenotype Ontology gene annotations
Description: Nonmidline cleft palate on the left and right sides.
Identifier: HP:0100337
Synonyms: Bilateral palatoschisis; Right and left cleft palate
Parent terms: is a Non-midline cleft palate

Genes with this phenotype in their diseases (28):
- RIC1 (RIC1 partner of RAB6A GEF complex): Cleft lip/palate (ORPHA:199306, occasional)
- SLC26A2 (solute carrier family 26 member 2): Atelosteogenesis type II (ORPHA:56304, occasional)
- HYAL2 (hyaluronidase 2): Muggenthaler-Chowdhury-Chioza syndrome (OMIM:621063, 5/6)
- NECTIN1 (nectin cell adhesion molecule 1): Cleft lip/palate (ORPHA:199306, occasional)
- DLX4 (distal-less homeobox 4): Cleft lip/palate (ORPHA:199306, occasional); orofacial cleft 15 (OMIM:616788, 2/2)
- TP63 (tumor protein p63): Cleft lip/palate (ORPHA:199306, occasional)
- ARHGAP29 (Rho GTPase activating protein 29): Cleft lip/palate (ORPHA:199306, occasional)
- CHUK (component of inhibitor of nuclear factor kappa B kinase complex): Bartsocas-Papas syndrome 2 (OMIM:619339, 1/1)
- MED12 (mediator complex subunit 12): cholestasis-pigmentary retinopathy-cleft palate syndrome (OMIM:301068, 2/4)
- MAU2 (MAU2 sister chromatid cohesion factor): Cornelia de Lange syndrome 7 (OMIM:621570, 1/14)
- ASXL1 (ASXL transcriptional regulator 1): Bohring-Opitz syndrome (OMIM:605039, 2/7)
- ARHGEF38 (Rho guanine nucleotide exchange factor 38): Cleft lip/palate (ORPHA:199306, occasional)
- AMOTL1 (angiomotin like 1): craniofaciocardiohepatic syndrome (OMIM:621192, 5/5)
- MSX1 (msh homeobox 1): Cleft lip/palate (ORPHA:199306, occasional)
- PDGFRA (platelet derived growth factor receptor alpha): Cleft lip/palate (ORPHA:199306, occasional)
- RPL26 (ribosomal protein L26): Diamond-Blackfan anemia 11 (OMIM:614900, 1/1)
- SIX3 (SIX homeobox 3): holoprosencephaly 2 (OMIM:157170, 3/4)
- IRF6 (interferon regulatory factor 6): Cleft lip/palate (ORPHA:199306, occasional)
- COBLL1 (cordon-bleu WH2 repeat protein like 1): Cleft lip/palate (ORPHA:199306, occasional)
- PTCH1 (patched 1): holoprosencephaly 7 (OMIM:610828, 1/8)
- DLG1 (discs large MAGUK scaffold protein 1): Cleft lip/palate (ORPHA:199306, occasional)
- GLI2 (GLI family zinc finger 2): holoprosencephaly 9 (OMIM:610829, 3/15)
- KCNK3 (potassium two pore domain channel subfamily K member 3): developmental delay with sleep apnea (OMIM:621402, 1/1)
- CDH1 (cadherin 1): Cleft lip/palate (ORPHA:199306, occasional)
- MED16 (mediator complex subunit 16): Guillouet-Gordon syndrome (OMIM:621220, 1/1)
- SPOP (speckle type BTB/POZ protein): Nabais Sa-de Vries Syndrome, Type 2 (OMIM:618829, 1/5)
- BMP4 (bone morphogenetic protein 4): Cleft lip/palate (ORPHA:199306, occasional)
- DMRT2 (doublesex and mab-3 related transcription factor 2): spondylocostal dysostosis 7 (OMIM:621523, 1/1)
